# metaphyseal dysplasia

Organism: Homo sapiens
Source: Rat Genome Database disease ontology annotations
Evidence codes: EXP inferred from experiment; IAGP association of genotype and phenotype

An osteochondrodysplasia that is characterized by abnormally broad ends of the arm and leg long bones resembling a boat oar or paddle due to enlargement of the spongy inner layer of bone.

Genes annotated directly (5):
- TRIP11 (thyroid hormone receptor interactor 11): IAGP from ClinVar PMID:25741868
- SFRP4 (secreted frizzled related protein 4): EXP from CTD; IAGP from ClinVar; IAGP from OMIM; 3 more
- CSF1R (colony stimulating factor 1 receptor): IAGP from ClinVar PMID:24120500
- COL9A3 (collagen type IX alpha 3 chain): IAGP from ClinVar PMID:28492532
- ERI1 (exoribonuclease 1): IAGP from ClinVar PMID:25741868

Further genes annotated to more specific terms (13):
- RMRP (RNA component of mitochondrial RNA processing endoribonuclease)
- LRRK1 (leucine rich repeat kinase 1)
- POLE (DNA polymerase epsilon, catalytic subunit)
- EFL1 (elongation factor like GTPase 1)
- LRRC8C (leucine rich repeat containing 8 VRAC subunit C)
- SBDS (SBDS ribosome maturation factor)
- SRP19 (signal recognition particle 19)
- PTH1R (parathyroid hormone 1 receptor)
- SERPINI2 (serpin family I member 2)
- SRP54 (signal recognition particle 54)
- DNAJC21 (DnaJ heat shock protein family (Hsp40) member C21)
- COL10A1 (collagen type X alpha 1 chain)
- WAC (WW domain containing adaptor with coiled-coil)

Identifier: DOID:0080019
Synonyms: Bakwin-Krida syndrome; Edwin Pyle disease; metaphyseal dysplasia, Pyle type; metaphyseal dysplasia with little involvement of the cranial bones; PYL; Pyle's disease
Parent terms: is a osteochondrodysplasia
Child terms with annotated genes: Shwachman-Diamond syndrome (7); Jansen's metaphyseal chondrodysplasia (1); Schmid metaphyseal chondrodysplasia (1); osteosclerotic metaphyseal dysplasia (1); IMAGEI Syndrome (1); Metaphyseal Dysplasia without Hypotrichosis (1); TIMES Syndrome (1)
